# ZNF579 (zinc finger protein 579)

Organism: Homo sapiens
Source: TransmiR v3, ChIP-seq

Level 1: binding at a predicted promoter (20):
hsa-mir-10401, hsa-mir-12127, hsa-mir-12128, hsa-mir-12136, hsa-mir-1294, hsa-mir-3648-1, hsa-mir-3913-1, hsa-mir-3913-2, hsa-mir-4530, hsa-mir-4638, hsa-mir-4672, hsa-mir-4706, hsa-mir-4737, hsa-mir-4797, hsa-mir-564, hsa-mir-628, hsa-mir-6724-1, hsa-mir-6724-3, hsa-mir-6844, hsa-mir-7109

Level 2: binding at a promoter supported by high-throughput data (11):
hsa-mir-200c hsa-mir-6758 hsa-mir-6753 hsa-mir-21 hsa-mir-6778 hsa-mir-4295 hsa-mir-589 hsa-mir-6766 hsa-mir-375 hsa-mir-141 hsa-mir-6075
